Organism: Homo sapiens
Source: Harmonizome dataset PFOCR Pathway Figure Associations 2023
Set type: pathway

Genes (18):
CSN3, LALBA, IRS1, TSC2, RPS6, JAK2, EEF2K, ELF3, ELF5, ELF2, LARS2, MTOR, STAT5B, EEF2, TYR, LARS1, RHEB, INSR

Gene list: PMC3118679__F1
The networks of factors (genes product, hormones, and metabolites) potentially involved in the regulation of milk protein synthesis in lactating bovine mammary tissue (Pathway Figure Optical Character Recognition, )
Study: PMC3118679
Link: https://pfocr.wikipathways.org/figures/PMC3118679__F1.html
